Escherichia coli CFT073: curated Gene Ontology annotations
Source: UniProt-GOA
Evidence codes: EXP inferred from experiment; IDA direct assay; IMP mutant phenotype; IPI physical interaction; ISS sequence or structural similarity

D-alanine biosynthetic process (biological process, GO:0030632)
- alaA (Glutamate-pyruvate aminotransferase AlaA): involved in, ISS

D-serine transmembrane transport (biological process, GO:0042942)
- dsdX (D-serine transporter DsdX): involved in, IDA PMID:16952954

L-threonine metabolic process (biological process, GO:0006566)
- tdcF (Putative reactive intermediate deaminase TdcF): involved in, ISS

NAD+ catabolic process (biological process, GO:0019677)
- TcpC (NAD(+) hydrolase TcpC): involved in, IDA PMID:29395922

carbohydrate catabolic process (biological process, GO:0016052)
- rspA (D-galactonate dehydratase family member RspA): involved in, IDA PMID:24697546

cell division (biological process, GO:0051301)
- ftsX (Cell division protein FtsX): involved in, ISS

cell wall macromolecule biosynthetic process (biological process, GO:0044038)
- wecA (Undecaprenyl-phosphate alpha-N-acetylglucosaminyl 1-phosphate transferase): involved in, ISS

cell wall organization (biological process, GO:0071555)
- wecA: involved in, ISS

dephosphorylation (biological process, GO:0016311)
- yidA (Sugar phosphatase YidA): involved in, ISS

formation of translation preinitiation complex (biological process, GO:0001731)
- infC (Translation initiation factor IF-3): involved in, IMP PMID:1457399

glycerol metabolic process (biological process, GO:0006071)
- glpK (Glycerol kinase): involved in, ISS

keto-3-deoxy-D-manno-octulosonic acid biosynthetic process (biological process, GO:0019294)
- gutQ (Arabinose 5-phosphate isomerase GutQ): involved in, ISS

lipopolysaccharide biosynthetic process (biological process, GO:0009103)
- kdsC (3-deoxy-D-manno-octulosonate 8-phosphate phosphatase KdsC): involved in, IDA PMID:19726684
- wecA: involved in, ISS

negative regulation of DNA-templated transcription (biological process, GO:0045892)
- rutR (HTH-type transcriptional regulator RutR): involved in, ISS

negative regulation of MyD88-dependent toll-like receptor signaling pathway (biological process, GO:0034125)
- TcpC: involved in, IDA PMID:18327267

negative regulation of gene expression (biological process, GO:0010629)
- phoU (Phosphate-specific transport system accessory protein PhoU): involved in, ISS

negative regulation of immune response (biological process, GO:0050777)
- esiB (Secretory immunoglobulin A-binding protein EsiB): involved in, IDA PMID:23882011

negative regulation of neutrophil activation (biological process, GO:1902564)
- esiB: involved in, IDA PMID:23882011

negative regulation of phosphate metabolic process (biological process, GO:0045936)
- phoU: involved in, IMP PMID:16385125

negative regulation of phosphate transmembrane transport (biological process, GO:2000186)
- phoU: involved in, ISS

phosphoenolpyruvate-dependent sugar phosphotransferase system (biological process, GO:0009401)
- frwB (PTS system fructose-like EIIB component 2): involved in, ISS
- fryB (PTS system fructose-like EIIB component 1): involved in, ISS

positive regulation of DNA-templated transcription (biological process, GO:0045893)
- rutR: involved in, ISS

positive regulation of formation of translation preinitiation complex (biological process, GO:1901195)
- infC: involved in, IMP PMID:1457399

protein homotrimerization (biological process, GO:0070207)
- cusC (Cation efflux system protein CusC): involved in, ISS

ribosome disassembly (biological process, GO:0032790)
- infC: involved in, IMP PMID:1457399

translational initiation (biological process, GO:0006413)
- infC: involved in, IMP PMID:1457399

Gram-negative-bacterium-type cell wall (cellular component, GO:0009276)
- wecA: located in, ISS
- ftsX: located in, ISS

bacterial microcompartment (cellular component, GO:0031469)
- eutM (Bacterial microcompartment shell protein EutM): located in, ISS
- eutN (Bacterial microcompartment shell vertex protein EutN): located in, ISS
- eutS (Bacterial microcompartment shell protein EutS): located in, ISS

cell outer membrane (cellular component, GO:0009279)
- nanC (N-acetylneuraminic acid outer membrane channel protein NanC): located in, ISS
- ynbE (Outer membrane lipoprotein YnbE): located in, ISS
- ompC (Outer membrane porin C): located in, EXP PMID:22053181
- lptM (LPS-assembly lipoprotein LptM): located in, ISS
- dolP (Outer membrane lipoprotein DolP): located in, ISS
- upaG (Autotransporter adhesin UpaG): located in, EXP PMID:18424525
- digH (Glycosyl hydrolase DigH): located in, ISS

cell surface (cellular component, GO:0009986)
- upaG: located in, EXP PMID:18424525
- esiB: located in, IDA PMID:23882011

cytoplasm (cellular component, GO:0005737)
- suhB (Nus factor SuhB): located in, ISS
- eda (KHG/KDPG aldolase): located in, ISS
- sdhE (FAD assembly factor SdhE): located in, ISS
- glnA (Glutamine synthetase): located in, ISS
- yeaG (Serine/threonine kinase YeaG): located in, ISS
- allK (Carbamate kinase): located in, ISS
- frmR (Transcriptional repressor FrmR): located in, ISS
- trmJ (tRNA (cytidine/uridine-2'-O-)-methyltransferase TrmJ): located in, ISS
- phoU: located in, ISS
- kbp (Potassium binding protein Kbp): located in, ISS
- cbtA (Toxin CbtA): located in, ISS
- fes (Iron(III) enterobactin esterase): located in, ISS
- mdaB (NADPH:quinone oxidoreductase MdaB): located in, ISS
- frmA (S-(hydroxymethyl)glutathione dehydrogenase): located in, ISS
- cusR (Transcriptional regulatory protein CusR): located in, ISS
- dnaN (Beta sliding clamp): located in, ISS
- yigI (Medium/long-chain acyl-CoA thioesterase YigI): located in, ISS
- glnK (Nitrogen regulatory protein GlnK): located in, ISS
- ompR (DNA-binding dual transcriptional regulator OmpR): located in, ISS
- rng (Ribonuclease G): located in, ISS
- fabB (3-oxoacyl-[acyl-carrier-protein] synthase 1): located in, ISS
- rluD (Ribosomal large subunit pseudouridine synthase D): located in, ISS
- manX (PTS system mannose-specific EIIAB component): located in, ISS
- ahpC (Alkyl hydroperoxide reductase C): located in, ISS

extracellular region (cellular component, GO:0005576)
- TcpC: located in, EXP PMID:18327267
- papGII (Fimbrial adhesin PapGII): located in, ISS

periplasmic space (cellular component, GO:0042597)
- tesA (Thioesterase 1/protease 1/lysophospholipase L1): located in, ISS
- hisJ (Histidine-binding periplasmic protein): located in, ISS
- tcyJ (L-cystine-binding protein TcyJ): located in, ISS
- zraP (Signaling pathway modulator ZraP): located in, ISS
- yobA (Copper-binding protein YobA): located in, ISS
- cpxP (Periplasmic protein CpxP): located in, ISS
- dsbL (Thiol:disulfide interchange protein DsbL): located in, EXP PMID:18565543
- ugpB (sn-glycerol-3-phosphate-binding periplasmic protein UgpB): located in, ISS
- fepB (Ferric enterobactin-binding periplasmic protein FepB): located in, ISS
- gsiB (Glutathione-binding protein GsiB): located in, ISS
- napG (Ferredoxin-type protein NapG): located in, ISS

pilus (cellular component, GO:0009289)
- papGII: located in, ISS

plasma membrane (cellular component, GO:0005886)
- gsiA (Glutathione import ATP-binding protein GsiA): located in, ISS
- dppB (Dipeptide transport system permease protein DppB): located in, ISS
- ulaA (Ascorbate-specific PTS system EIIC component): located in, ISS
- dcuC (Anaerobic C4-dicarboxylate transporter DcuC): located in, ISS
- tcyL (L-cystine transport system permease protein TcyL): located in, ISS
- aroP (Aromatic amino acid transport protein AroP): located in, ISS
- feoB (Fe(2+) transporter FeoB): located in, ISS
- paeA (Polyamine export protein): located in, ISS
- pqiA (Intermembrane transport protein PqiA): located in, ISS
- malG (Maltose/maltodextrin transport system permease protein MalG): located in, ISS
- lnt (Apolipoprotein N-acyltransferase): located in, EXP PMID:28698362
- focA (Formate channel FocA): located in, ISS
- rbsC (Ribose import permease protein RbsC): located in, ISS
- dcuS (Sensor histidine kinase DcuS): located in, ISS
- dcuA (C4-dicarboxylate transporter DcuA): located in, ISS
- dppC (Dipeptide transport system permease protein DppC): located in, ISS
- gltK (Glutamate/aspartate import permease protein GltK): located in, ISS
- ghoT (Toxin GhoT): located in, ISS
- potI (Putrescine transport system permease protein PotI): located in, ISS
- gsiC (Glutathione transport system permease protein GsiC): located in, ISS
- pitA (Low-affinity inorganic phosphate transporter PitA): located in, ISS
- corA (Magnesium transport protein CorA): located in, ISS
- leuE (Leucine efflux protein): located in, ISS
- ugpA (sn-glycerol-3-phosphate transport system permease protein UgpA): located in, ISS
- ybhS (Probable multidrug ABC transporter permease YbhS): located in, ISS
- yqfA (UPF0073 inner membrane protein YqfA): located in, ISS
- xanQ (Xanthine permease XanQ): located in, ISS
- ttdT (L-tartrate/succinate antiporter): located in, ISS
- dcuB (Anaerobic C4-dicarboxylate transporter DcuB): located in, ISS
- eamB (Cysteine/O-acetylserine efflux protein): located in, ISS
- lldP (L-lactate permease): located in, ISS
- cusS (Sensor histidine kinase CusS): located in, ISS
- hisM (Histidine/lysine/arginine/ornithine transport system permease protein HisM): located in, ISS
- mlaE (Intermembrane phospholipid transport system permease protein MlaE): located in, ISS
- gltJ (Glutamate/aspartate import permease protein GltJ): located in, ISS
- ppx (Exopolyphosphatase): located in, ISS
- xanP (Xanthine permease XanP): located in, ISS
- yijE (Probable cystine transporter YijE): located in, ISS
- cadB (Cadaverine/lysine antiporter): located in, ISS
- mlaF (Intermembrane phospholipid transport system ATP-binding protein MlaF): located in, ISS
- ppiD (Periplasmic chaperone PpiD): located in, ISS
- pbgA (Inner membrane protein PbgA): located in, ISS
- cycA (D-serine/D-alanine/glycine transporter): located in, ISS
- ftsE (Cell division ATP-binding protein FtsE): located in, ISS
- yajC (Sec translocon accessory complex subunit YajC): located in, ISS
- oppB (Oligopeptide transport system permease protein OppB): located in, ISS
- glnK: located in, ISS
- dsdX: located in, ISS
- glpF (Glycerol uptake facilitator protein): located in, ISS
- gdx (Guanidinium exporter): located in, ISS
- ycjV (Maltose import ATP-binding protein YcjV): located in, ISS
- tufA (Elongation factor Tu): located in, ISS
- nupC (Nucleoside permease NupC): located in, ISS
- ortT (Orphan toxin OrtT): located in, ISS
- sdhA (Succinate dehydrogenase flavoprotein subunit): located in, ISS
- gadC (Glutamate/gamma-aminobutyrate antiporter): located in, ISS
- manZ (PTS system mannose-specific EIID component): located in, ISS
- btsS (Sensor histidine kinase BtsS): located in, ISS
- manX: located in, ISS
- malF (Maltose/maltodextrin transport system permease protein MalF): located in, ISS
- dgkA (Diacylglycerol kinase): located in, ISS
- ugpE (sn-glycerol-3-phosphate transport system permease protein UgpE): located in, ISS
- zapG (Z-ring associated protein G): located in, ISS
- frdB (Fumarate reductase iron-sulfur subunit): located in, ISS
- artP (Arginine transport ATP-binding protein ArtP): located in, ISS
- glcD (Glycolate oxidase subunit GlcD): located in, ISS
- dgoT (D-galactonate transporter): located in, ISS
- adiC (Arginine/agmatine antiporter): located in, ISS
- gsiD (Glutathione transport system permease protein GsiD): located in, ISS
- alx (Manganese exporter Alx): located in, ISS
- ydgI (Putative arginine/ornithine antiporter): located in, ISS

translation initiation complex (cellular component, GO:0070992)
- infC: part of, IMP PMID:1457399

(4S)-4-hydroxy-2-oxoglutarate aldolase activity (molecular function, GO:0106009)
- eda: enables, ISS

(R)-2-hydroxyglutarate (NAD+) dehydrogenase activity (molecular function, GO:0120568)
- serA (D-3-phosphoglycerate dehydrogenase): enables, ISS

(S)-2-(5-amino-1-(5-phospho-D-ribosyl)imidazole-4-carboxamido) succinate lyase (fumarate-forming) activity (molecular function, GO:0070626)
- purB (Adenylosuccinate lyase): enables, ISS

1-phosphofructokinase activity (molecular function, GO:0008662)
- fruK (1-phosphofructokinase): enables, ISS

2-dehydro-3-deoxy-phosphogluconate aldolase activity (molecular function, GO:0008675)
- eda: enables, ISS

2-iminobutanoate deaminase activity (molecular function, GO:0120242)
- yjgF (2-iminobutanoate/2-iminopropanoate deaminase): enables, ISS

23S rRNA pseudouridine(1911/1915/1917) synthase activity (molecular function, GO:0160140)
- rluD: enables, ISS

23S rRNA pseudouridine(2604) synthase activity (molecular function, GO:0160138)
- rluF (Dual-specificity RNA pseudouridine synthase RluF): enables, ISS

23S rRNA pseudouridine(746) synthase activity (molecular function, GO:0160142)
- rluA (Dual-specificity RNA pseudouridine synthase RluA): enables, ISS

3-deoxy-manno-octulosonate-8-phosphatase activity (molecular function, GO:0019143)
- kdsC: enables, IDA PMID:19726684

3-hydroxypropionate dehydrogenase (NADP+) activity (molecular function, GO:0035527)
- ydfG (NADP-dependent 3-hydroxy acid dehydrogenase YdfG): enables, ISS

3-oxoacyl-[acyl-carrier-protein] synthase activity (molecular function, GO:0004315)
- fabF (3-oxoacyl-[acyl-carrier-protein] synthase 2): enables, ISS
- fabB: enables, ISS

5'-3' DNA helicase activity (molecular function, GO:0043139)
- dnaB (Replicative DNA helicase DnaB): enables, ISS

ABC-type maltose transporter activity (molecular function, GO:0015423)
- ycjV: enables, ISS

AMP nucleosidase activity (molecular function, GO:0008714)
- ppnN (Pyrimidine/purine nucleotide 5'-monophosphate nucleosidase): enables, ISS

ATP hydrolysis activity (molecular function, GO:0016887)
- dnaB: enables, ISS
- dnaC (Replicative helicase loader DnaC): enables, ISS

ATP-dependent diacylglycerol kinase activity (molecular function, GO:0004143)
- dgkA: enables, ISS

ATPase-coupled polar amino acid-transporter activity (molecular function, GO:0015426)
- artP: enables, ISS

D-glycero-beta-D-manno-heptose 1,7-bisphosphate 7-phosphatase activity (molecular function, GO:0034200)
- gmhB (D-glycero-beta-D-manno-heptose-1,7-bisphosphate 7-phosphatase): enables, ISS

D-lactate dehydrogenase activity (molecular function, GO:0047809)
- glcD: enables, ISS

D-serine transmembrane transporter activity (molecular function, GO:0042945)
- dsdX: enables, IDA PMID:16952954

FMN adenylyltransferase activity (molecular function, GO:0003919)
- ribF (Bifunctional riboflavin kinase/FMN adenylyltransferase): enables, ISS

IgA binding (molecular function, GO:0019862)
- esiB: enables, IDA PMID:23882011

L-alanine:2-oxoglutarate transaminase activity (molecular function, GO:0004021)
- alaA: enables, ISS

N6-(1,2-dicarboxyethyl)AMP AMP-lyase (fumarate-forming) activity (molecular function, GO:0004018)
- purB: enables, ISS

NAD binding (molecular function, GO:0051287)
- ugd (UDP-glucose 6-dehydrogenase): enables, ISS
- gapA (Glyceraldehyde-3-phosphate dehydrogenase): enables, ISS

NAD+ nucleosidase activity (molecular function, GO:0003953)
- TcpC: enables, IDA PMID:29395922

NADH-dependent peroxiredoxin activity (molecular function, GO:0102039)
- ahpC: enables, ISS

NADP+ nucleosidase activity (molecular function, GO:0050135)
- TcpC: enables, IDA PMID:29395922

NADPH dehydrogenase (quinone) activity (molecular function, GO:0008753)
- mdaB: enables, ISS

S-(hydroxymethyl)glutathione dehydrogenase (NAD+) activity (molecular function, GO:0106322)
- frmA: enables, ISS

S-(hydroxymethyl)glutathione dehydrogenase (NADP+) activity (molecular function, GO:0106321)
- frmA: enables, ISS

S-nitrosoglutathione reductase (NADH) activity (molecular function, GO:0080007)
- frmA: enables, ISS

UDP-glucose 6-dehydrogenase activity (molecular function, GO:0003979)
- ugd: enables, ISS

alcohol dehydrogenase (NAD+) activity (molecular function, GO:0004022)
- frmA: enables, ISS

alpha,alpha-trehalose-phosphate synthase (UDP-forming) activity (molecular function, GO:0003825)
- otsA (Trehalose-6-phosphate synthase): enables, ISS

arabinose-5-phosphate isomerase activity (molecular function, GO:0019146)
- kpsF (Arabinose 5-phosphate isomerase KpsF): enables, IDA PMID:16390329

arginine:ornithine antiporter activity (molecular function, GO:0043858)
- ydgI: enables, ISS

arylesterase activity (molecular function, GO:0004064)
- tesA: enables, ISS

arylsulfate sulfotransferase activity (molecular function, GO:0047686)
- assT (Arylsulfate sulfotransferase AssT): enables, EXP PMID:24601529; enables, EXP PMID:19036922; enables, EXP PMID:18565543

aspartate ammonia-lyase activity (molecular function, GO:0008797)
- aspA (Aspartate ammonia-lyase): enables, ISS

carbamate kinase activity (molecular function, GO:0008804)
- allK: enables, ISS

cytochrome bo3 ubiquinol oxidase activity (molecular function, GO:0009486)
- cyoB (Cytochrome bo(3) ubiquinol oxidase subunit 1): enables, ISS

diacylglycerol binding (molecular function, GO:0019992)
- cusC: enables, ISS

diguanylate cyclase activity (molecular function, GO:0052621)
- dgcQ (Probable diguanylate cyclase DgcQ): enables, ISS
- dgcC (Probable diguanylate cyclase DgcC): enables, ISS

enterochelin esterase activity (molecular function, GO:0008849)
- fes: enables, EXP PMID:16076215

exopolyphosphatase activity (molecular function, GO:0004309)
- ppx: enables, ISS

fatty acyl-CoA hydrolase activity (molecular function, GO:0047617)
- tesA: enables, ISS
- yigI: enables, ISS

fumarate hydratase activity (molecular function, GO:0004333)
- fumA (Fumarate hydratase class I, aerobic): enables, ISS
- fumD (Fumarase D): enables, ISS

glutamine synthetase activity (molecular function, GO:0004356)
- glnA: enables, ISS

glyceraldehyde-3-phosphate dehydrogenase (NAD+) (phosphorylating) activity (molecular function, GO:0004365)
- gapA: enables, ISS

glycerol dehydrogenase (NAD+) activity (molecular function, GO:0008888)
- gldA (Glycerol dehydrogenase): enables, ISS

glycerol kinase activity (molecular function, GO:0004370)
- glpK: enables, ISS

glycolate dehydrogenase activity (molecular function, GO:0019154)
- glcD: enables, ISS

guanine phosphoribosyltransferase activity (molecular function, GO:0052657)
- hpt (Hypoxanthine phosphoribosyltransferase): enables, ISS

hypoxanthine phosphoribosyltransferase activity (molecular function, GO:0004422)
- hpt: enables, ISS

identical protein binding (molecular function, GO:0042802)
- assT: enables, IPI with UniProtKB:Q8FDI4 PMID:19036922
- c3393 (Type VI secretion system tip protein VgrG): enables, IPI with UniProtKB:A0A0H2VBP9 PMID:19251641

inosinate nucleosidase activity (molecular function, GO:0047723)
- ppnN: enables, ISS

inositol monophosphate phosphatase activity (molecular function, GO:0052834)
- suhB: enables, ISS

isocitrate lyase activity (molecular function, GO:0004451)
- aceA (Isocitrate lyase): enables, ISS

long-chain fatty acid-CoA ligase activity (molecular function, GO:0004467)
- fadD (Long-chain-fatty-acid--CoA ligase): enables, ISS

long-chain fatty acyl-CoA hydrolase activity (molecular function, GO:0052816)
- yigI: enables, ISS

magnesium ion binding (molecular function, GO:0000287)
- rspA: enables, IDA PMID:24697546
- cof (HMP-PP phosphatase): enables, ISS
- gmhB: enables, ISS
- wecA: enables, ISS
- yidA: enables, ISS

manganese ion binding (molecular function, GO:0030145)
- wecA: enables, ISS

mannonate dehydratase activity (molecular function, GO:0008927)
- rspA: enables, IDA PMID:24697546

medium-chain fatty acyl-CoA hydrolase activity (molecular function, GO:0052815)
- yigI: enables, ISS

methionyl-initiator methionine tRNA binding (molecular function, GO:1990856)
- infC: enables, IMP PMID:1457399

oxaloacetate tautomerase activity (molecular function, GO:0050163)
- fumA: enables, ISS

oxoglutarate dehydrogenase (succinyl-transferring) activity (molecular function, GO:0004591)
- sucA (2-oxoglutarate dehydrogenase E1 component): enables, ISS

phosphatase activity (molecular function, GO:0016791)
- cof: enables, ISS
- yidA: enables, ISS

phosphatidylcholine lysophospholipase A1 activity (molecular function, GO:0004622)
- tesA: enables, ISS

phosphoenolpyruvate-protein phosphotransferase activity (molecular function, GO:0008965)
- fryA (Multiphosphoryl transfer protein): enables, ISS

phosphoglycerate dehydrogenase activity (molecular function, GO:0004617)
- serA: enables, ISS

phosphotransferase activity, for other substituted phosphate groups (molecular function, GO:0016780)
- wecA: enables, ISS

protein histidine kinase activity (molecular function, GO:0004673)
- dcuS: enables, ISS
- phoQ (Sensor protein PhoQ): enables, ISS
- cusS: enables, ISS
- btsS: enables, ISS

protein homodimerization activity (molecular function, GO:0042803)
- phoU: enables, ISS
- hemF (Oxygen-dependent coproporphyrinogen-III oxidase): enables, ISS

protein serine kinase activity (molecular function, GO:0106310)
- yeaG: enables, ISS

protein-phosphocysteine-D-fructose-phosphotransferase system transporter activity (molecular function, GO:0090582)
- frwB: enables, ISS
- fryB: enables, ISS

protoporphyrin ferrochelatase activity (molecular function, GO:0004325)
- efeB (Deferrochelatase): enables, ISS

pyrimidine-5'-nucleotide nucleosidase activity (molecular function, GO:0047405)
- ppnN: enables, ISS

riboflavin kinase activity (molecular function, GO:0008531)
- ribF: enables, ISS

ribonucleoside triphosphate phosphatase activity (molecular function, GO:0017111)
- yjjX (Inosine/xanthosine triphosphatase): enables, ISS

ribosomal small subunit binding (molecular function, GO:0043024)
- infC: enables, IMP PMID:1457399

succinate dehydrogenase (quinone) activity (molecular function, GO:0008177)
- sdhA: enables, ISS
- frdB: enables, ISS

succinate:fumarate antiporter activity (molecular function, GO:0005469)
- dcuC: enables, ISS
- dcuA: enables, ISS
- dcuB: enables, ISS

sugar-phosphatase activity (molecular function, GO:0050308)
- yidA: enables, ISS

tRNA (cytidine(32)-2'-O-ribose)-methyltransferase activity (molecular function, GO:0106339)
- trmJ: enables, ISS

tRNA (cytidine(32)/uridine(32)-2'-O-ribose)-methyltransferase activity (molecular function, GO:0160206)
- trmJ: enables, ISS

tRNA pseudouridine(32) synthase activity (molecular function, GO:0160151)
- rluA: enables, ISS

thioredoxin-dependent peroxiredoxin activity (molecular function, GO:0140824)
- bcp (Putative peroxiredoxin bcp): enables, ISS

transaldolase activity (molecular function, GO:0004801)
- talA (Transaldolase A): enables, ISS
- talB (Transaldolase B): enables, ISS

translation initiation factor activity (molecular function, GO:0003743)
- infC: enables, IMP PMID:1457399

zinc ion binding (molecular function, GO:0008270)
- gmhB: enables, ISS
